Irregular vertebral endplates
Homo sapiens, DisGeNET, all sources

UMLS: C1842153
Class: Finding

Score 0.1 to 0.3 (24):
- ACP5 (acid phosphatase 5, tartrate resistant)
- COL2A1 (collagen type II alpha 1 chain)
- COL9A1 (collagen type IX alpha 1 chain)
- COL9A2 (collagen type IX alpha 2 chain)
- COL9A3 (collagen type IX alpha 3 chain)
- COL10A1 (collagen type X alpha 1 chain)
- COL11A1 (collagen type XI alpha 1 chain)
- COMP (cartilage oligomeric matrix protein)
- KIF22 (kinesin family member 22)
- GNPAT (glyceronephosphate O-acyltransferase)
- PAPSS2 (3'-phosphoadenosine 5'-phosphosulfate synthase 2)
- TRIP11 (thyroid hormone receptor interactor 11)
- EIF2AK3 (eukaryotic translation initiation factor 2 alpha kinase 3)
- CHST3 (carbohydrate sulfotransferase 3)
- EXOC6B (exocyst complex component 6B)
- ZBTB20 (zinc finger and BTB domain containing 20)
- NANS (N-acetylneuraminate synthase)
- SLC29A3 (solute carrier family 29 member 3)
- SLC10A7 (solute carrier family 10 member 7)
- LOXL3 (lysyl oxidase like 3)
- SLC39A13 (solute carrier family 39 member 13)
- GORAB (golgin, RAB6 interacting)
- B3GALT6 (beta-1,3-galactosyltransferase 6)
- RNU4ATAC (RNA, U4atac small nuclear)
